GO term: purine nucleoside transmembrane transport
Species: Bos taurus
Database: Gene Ontology annotations
Description: The process in which a purine nucleoside is transported across a membrane. A purine nucleoside is a purine base covalently bonded to a ribose or deoxyribose sugar.
Identifier: GO:0015860
Synonyms: purine nucleoside membrane transport
Parent terms: is a purine-containing compound transmembrane transport; is a nucleoside transmembrane transport
Aspect: biological process
Evidence codes: IBA biological aspect of ancestor; IEA electronic annotation

Genes annotated directly (1):
- SLC28A3 (solute carrier family 28 member 3): involved in, IBA

Genes annotated directly: involved in, IEA (4):
- SLC28A2 (solute carrier family 28 member 2)
- SLC29A1 (solute carrier family 29 member 1)
- SLC25A26 (solute carrier family 25 member 26)
- SLC29A2 (solute carrier family 29 member 2)
